Organism: Homo sapiens
Source: miEAA, NPInter mature

microRNAs (54):
hsa-miR-1298-5p hsa-miR-1299 hsa-miR-142-3p hsa-miR-144-3p hsa-miR-154-3p hsa-miR-155-3p hsa-miR-15b-5p hsa-miR-181b-5p hsa-miR-181d-5p hsa-miR-1825 hsa-miR-1912-3p hsa-miR-192-3p hsa-miR-199a-3p hsa-miR-199b-3p hsa-miR-2054 hsa-miR-29b-2-5p hsa-miR-302c-3p hsa-miR-3126-3p hsa-miR-3133 hsa-miR-3200-3p hsa-miR-340-3p hsa-miR-342-3p hsa-miR-362-3p hsa-miR-369-3p hsa-miR-376a-5p
hsa-miR-377-3p hsa-miR-4275 hsa-miR-4318 hsa-miR-4326 hsa-miR-487a-3p hsa-miR-488-3p hsa-miR-500b-5p hsa-miR-501-3p hsa-miR-502-3p hsa-miR-513b-5p hsa-miR-518c-3p hsa-miR-532-3p hsa-miR-545-3p hsa-miR-548g-3p hsa-miR-548p hsa-miR-548u hsa-miR-550a-5p hsa-miR-554 hsa-miR-568 hsa-miR-570-3p hsa-miR-577 hsa-miR-600 hsa-miR-627-5p hsa-miR-630 hsa-miR-641
hsa-miR-656-3p hsa-miR-875-3p hsa-miR-889-3p hsa-miR-924

microRNA set: CYP51A1
